Organism: Homo sapiens
Source: Enrichr library Pfam InterPro Domains
Set type: genes whose proteins contain a domain or belong to a family
Resource: ftp://ftp.ebi.ac.uk/pub/databases/interpro/

Genes (23):
- IPR003008
- RP11-631M21.2
- TUBA1A (tubulin alpha 1a)
- TUBA1B (tubulin alpha 1b)
- TUBA1C (tubulin alpha 1c)
- TUBA3C (tubulin alpha 3c)
- TUBA3E (tubulin alpha 3e)
- TUBA4A (tubulin alpha 4a)
- TUBA8 (tubulin alpha 8)
- TUBAL3 (tubulin alpha like 3)
- TUBB (tubulin beta class I)
- TUBB1 (tubulin beta 1 class VI)
- TUBB2A (tubulin beta 2A class IIa)
- TUBB2B (tubulin beta 2B class IIb)
- TUBB3 (tubulin beta 3 class III)
- TUBB4A (tubulin beta 4A class IVa)
- TUBB4B (tubulin beta 4B class IVb)
- TUBB6 (tubulin beta 6 class V)
- TUBB7P (tubulin beta 7 pseudogene)
- TUBD1 (tubulin delta 1)
- TUBE1 (tubulin epsilon 1)
- TUBG1 (tubulin gamma 1)
- TUBG2 (tubulin gamma 2)

Gene list: Tubulin FtsZ
